Organism: Caenorhabditis elegans
Source: WormEnrichr library Coexpression Predicted GO Biological Process 2018
Set type: genes predicted for the term from their co-expression with genes already linked to it

Genes (200):
cogc-1, glp-1, rgr-1, arid-1, eel-1, ocrl-1, F25G6.9, imb-3, ZK973.1, msh-2, mrp-7, cin-4, spr-5, cku-70, rme-8, mrp-4, thoc-2, psme-4, ubr-1, msh-6, Y54E10A.11, gon-4, npp-15, T05H10.1, prp-8,
let-711, rga-3, nos-1, lex-1, lars-1, orc-1, tat-3, ced-7, hat-1, lin-5, tbc-9, pold-1, dna-2, cdk-11.1, ego-1, clk-2, luc-7L3, cua-1, srgp-1, rcor-1, rpn-2, cmtr-1, npp-8, mtr-4, rde-1,
unc-40, xpc-1, ints-1, coh-3, klp-18, smc-4, apc-1, kin-4, elpc-1, rict-1, let-765, smgl-2, phka-1, tbcd-1, smgl-1, F52C6.3, npp-14, kin-18, msh-5, pms-2, atl-1, aap-1, tra-2, pole-1, eri-1,
npp-21, hira-1, rrf-3, atm-1, nfi-1, ints-2, Y57A10A.31, wee-1.3, scc-1, usp28, polq-1, isw-1, mel-28, nrde-1, snf-6, parg-1, trr-1, lat-1, lin-13, xpf-1, ssl-1, pgap-1, dhc-1, prg-1, him-1,
sart-3, M04F3.5, vps-13D, tbc-2, sin-3, him-17, let-363, cpsf-1, him-6, dog-1, spd-5, rtel-1, mre-11, vps-18, npp-6, vps-16, mut-14, aspm-1, gld-3, gly-14, unc-71, hsr-9, ddb-1, par-3, ima-1,
npp-3, bmk-1, C17G10.1, zyg-9, athp-2, mes-3, wrn-1, tpp-2, alkb-8, F26F2.7, gpa-16, sqv-5, ubr-5, uba-2, rad-50, T16G12.6, sqv-6, catp-6, depd-5, lpd-3, tbck-1, emb-5, sep-1, mut-7, sec-8,
cep-1, hecd-1, ani-1, dcr-1, mtk-1, drh-3, par-4, sftb-1, egl-45, znfx-1, parn-1, met-2, coh-4, scc-2, icp-1, ama-1, hrde-1, ani-2, apr-1, drp-1, glo-2, fcd-2, klp-19, hcp-2, ima-2,
apc-17, vha-7, tim-1, htp-3, top-2, daf-15, npp-10, vps-11, rme-2, toe-1, let-99, taf-1, K12D12.5, rod-1, smg-3, gcn-2, puf-8, scc-3, R05D3.12, hcp-1, xpd-1, crml-1, nmy-2, npp-9, gex-3

Set: TOR signaling (GO:0031929)
